microRNA set: smooth muscle cell differentiation (GO:0051145)
Species: Homo sapiens
Database: miEAA, GO Annotations indirect mature

microRNAs (368):
hsa-miR-6509-5p, hsa-miR-8085, hsa-miR-6079, hsa-miR-302a-3p, hsa-miR-1470, hsa-miR-93-5p, hsa-miR-6892-3p, hsa-miR-7111-5p, hsa-miR-183-5p, hsa-miR-6769b-3p, hsa-miR-3121-5p, hsa-miR-664a-5p, hsa-miR-372-3p, hsa-miR-6867-3p, hsa-miR-7850-5p, hsa-miR-1200, hsa-miR-181a-5p, hsa-miR-1321, hsa-miR-1264, hsa-miR-6797-5p, hsa-miR-139-5p, hsa-miR-200a-3p, hsa-miR-8076, hsa-miR-5591-3p, hsa-miR-526b-5p,
hsa-miR-3175, hsa-miR-6849-3p, hsa-miR-4644, hsa-miR-376a-2-5p, hsa-miR-4668-5p, hsa-miR-623, hsa-miR-3620-3p, hsa-miR-3662, hsa-miR-6792-3p, hsa-miR-196a-5p, hsa-miR-548x-5p, hsa-miR-6891-5p, hsa-miR-6829-3p, hsa-miR-4728-5p, hsa-miR-7162-5p, hsa-miR-520d-3p, hsa-miR-95-5p, hsa-miR-607, hsa-miR-145-5p, hsa-miR-1825, hsa-miR-4684-3p, hsa-miR-4524a-3p, hsa-miR-6832-3p, hsa-miR-185-5p, hsa-miR-449b-3p,
hsa-miR-1206, hsa-miR-8068, hsa-miR-363-3p, hsa-miR-19a-3p, hsa-miR-98-5p, hsa-miR-3671, hsa-miR-190a-3p, hsa-miR-6127, hsa-miR-4329, hsa-miR-3156-3p, hsa-miR-7-5p, hsa-miR-3688-3p, hsa-miR-3646, hsa-miR-214-3p, hsa-miR-548h-3p, hsa-miR-4510, hsa-miR-17-5p, hsa-miR-4716-3p, hsa-miR-4516, hsa-miR-4720-3p, hsa-miR-4301, hsa-miR-5571-5p, hsa-miR-568, hsa-miR-5088-3p, hsa-miR-3668,
hsa-miR-4520-3p, hsa-miR-6798-3p, hsa-miR-196b-5p, hsa-miR-548am-3p, hsa-miR-6124, hsa-miR-548aj-3p, hsa-miR-130b-5p, hsa-miR-6760-5p, hsa-miR-892b, hsa-miR-6778-3p, hsa-miR-33a-3p, hsa-miR-548f-5p, hsa-miR-3150b-3p, hsa-miR-6129, hsa-let-7c-5p, hsa-miR-520e-3p, hsa-miR-32-3p, hsa-miR-148b-3p, hsa-miR-4723-3p, hsa-miR-4287, hsa-miR-24-3p, hsa-miR-200c-3p, hsa-miR-6130, hsa-miR-4726-3p, hsa-miR-302b-3p,
hsa-miR-6511a-3p, hsa-miR-124-3p, hsa-miR-302b-5p, hsa-miR-101-3p, hsa-miR-6794-5p, hsa-miR-548aj-5p, hsa-miR-4713-5p, hsa-miR-6764-5p, hsa-miR-8063, hsa-miR-7113-3p, hsa-miR-3613-3p, hsa-miR-2115-3p, hsa-miR-590-3p, hsa-miR-373-3p, hsa-miR-8056, hsa-miR-6761-5p, hsa-miR-190a-5p, hsa-miR-183-3p, hsa-miR-6512-5p, hsa-miR-4775, hsa-miR-6785-5p, hsa-miR-3907, hsa-miR-603, hsa-miR-548ao-5p, hsa-miR-4667-3p,
hsa-miR-367-3p, hsa-miR-548ah-3p, hsa-miR-6749-3p, hsa-miR-6746-5p, hsa-miR-211-5p, hsa-miR-520a-3p, hsa-miR-378a-5p, hsa-miR-6758-5p, hsa-miR-3148, hsa-miR-1256, hsa-miR-548d-3p, hsa-miR-4784, hsa-miR-4772-3p, hsa-miR-6856-5p, hsa-miR-3935, hsa-miR-1249-5p, hsa-miR-5693, hsa-miR-375-3p, hsa-miR-5006-3p, hsa-miR-383-5p, hsa-miR-1238-3p, hsa-miR-425-3p, hsa-miR-141-3p, hsa-miR-1253, hsa-miR-302c-3p,
hsa-miR-891b, hsa-miR-6835-3p, hsa-miR-3609, hsa-miR-7152-5p, hsa-miR-4531, hsa-miR-335-3p, hsa-miR-6862-3p, hsa-miR-564, hsa-miR-889-5p, hsa-miR-1-3p, hsa-miR-944, hsa-miR-4529-3p, hsa-miR-519b-3p, hsa-miR-744-3p, hsa-miR-6873-5p, hsa-miR-942-3p, hsa-miR-519c-3p, hsa-miR-1267, hsa-miR-302d-5p, hsa-miR-29c-3p, hsa-miR-331-5p, hsa-miR-1912-3p, hsa-miR-520b-3p, hsa-miR-1183, hsa-miR-519d-3p,
hsa-miR-520c-3p, hsa-miR-2054, hsa-miR-21-5p, hsa-miR-26b-5p, hsa-miR-6836-3p, hsa-miR-891a-5p, hsa-miR-5585-3p, hsa-miR-376b-5p, hsa-miR-2681-5p, hsa-miR-7844-5p, hsa-miR-6511b-3p, hsa-miR-5701, hsa-miR-92a-3p, hsa-miR-526b-3p, hsa-miR-208a-5p, hsa-miR-660-5p, hsa-miR-190b-5p, hsa-miR-106a-5p, hsa-miR-516a-3p, hsa-miR-223-3p, hsa-miR-4659a-3p, hsa-miR-4324, hsa-miR-548x-3p, hsa-miR-4434, hsa-miR-192-5p,
hsa-miR-7156-5p, hsa-miR-4753-3p, hsa-miR-144-3p, hsa-miR-7703, hsa-miR-208b-5p, hsa-miR-516b-3p, hsa-miR-5001-3p, hsa-miR-6840-3p, hsa-miR-1277-5p, hsa-miR-6865-3p, hsa-miR-4685-3p, hsa-miR-3145-3p, hsa-miR-6731-5p, hsa-miR-877-3p, hsa-miR-1915-3p, hsa-miR-3183, hsa-miR-3182, hsa-miR-2115-5p, hsa-miR-302d-3p, hsa-miR-4699-5p, hsa-miR-106a-3p, hsa-miR-6833-5p, hsa-miR-4638-5p, hsa-miR-5588-3p, hsa-miR-548j-3p,
hsa-let-7i-3p, hsa-miR-193b-3p, hsa-miR-9-5p, hsa-miR-204-5p, hsa-miR-4530, hsa-miR-4691-5p, hsa-miR-20b-5p, hsa-miR-4635, hsa-miR-4273, hsa-miR-106b-5p, hsa-miR-6076, hsa-miR-3124-3p, hsa-miR-6809-3p, hsa-miR-302e, hsa-miR-6758-3p, hsa-miR-1304-3p, hsa-miR-1295b-5p, hsa-miR-3927-3p, hsa-miR-4794, hsa-miR-4520-2-3p, hsa-miR-6770-5p, hsa-miR-548ah-5p, hsa-miR-154-5p, hsa-miR-128-3p, hsa-miR-4735-5p,
hsa-miR-1307-3p, hsa-miR-2276-5p, hsa-miR-646, hsa-miR-203a-3p, hsa-miR-548aq-3p, hsa-miR-4325, hsa-miR-6833-3p, hsa-miR-4800-3p, hsa-miR-548aw, hsa-miR-4778-5p, hsa-miR-6807-5p, hsa-miR-19b-3p, hsa-miR-4323, hsa-miR-6720-5p, hsa-miR-548ac, hsa-miR-4452, hsa-miR-4752, hsa-miR-6505-5p, hsa-miR-519a-3p, hsa-miR-3074-5p, hsa-miR-3149, hsa-miR-6791-3p, hsa-miR-4755-5p, hsa-miR-4772-5p, hsa-miR-3180-5p,
hsa-miR-548bb-3p, hsa-miR-429, hsa-miR-200b-3p, hsa-miR-6757-3p, hsa-miR-140-5p, hsa-miR-642a-5p, hsa-miR-376c-5p, hsa-miR-627-3p, hsa-miR-5589-3p, hsa-miR-6516-3p, hsa-miR-548g-5p, hsa-miR-25-3p, hsa-miR-181a-2-3p, hsa-miR-4756-5p, hsa-miR-4762-5p, hsa-miR-5698, hsa-miR-23a-3p, hsa-miR-5002-5p, hsa-miR-4659b-3p, hsa-miR-199a-5p, hsa-miR-1236-3p, hsa-miR-4284, hsa-miR-215-5p, hsa-miR-4723-5p, hsa-miR-6133,
hsa-miR-548ax, hsa-miR-3189-5p, hsa-miR-32-5p, hsa-miR-3978, hsa-miR-3173-3p, hsa-miR-8485, hsa-miR-1468-3p, hsa-miR-943, hsa-miR-6784-3p, hsa-miR-4739, hsa-miR-544b, hsa-miR-6771-5p, hsa-miR-4802-3p, hsa-miR-4293, hsa-miR-765, hsa-miR-181b-5p, hsa-miR-891a-3p, hsa-miR-548ae-3p, hsa-miR-5703, hsa-let-7b-5p, hsa-miR-4698, hsa-miR-4306, hsa-miR-5011-5p, hsa-miR-4778-3p, hsa-miR-6870-5p,
hsa-miR-1229-3p, hsa-miR-1226-3p, hsa-miR-6780a-3p, hsa-miR-6875-3p, hsa-miR-629-3p, hsa-miR-20a-5p, hsa-miR-3667-5p, hsa-miR-92b-3p, hsa-miR-7106-3p, hsa-miR-4768-5p, hsa-miR-383-3p, hsa-miR-653-5p, hsa-miR-6715b-3p, hsa-miR-4326, hsa-miR-548as-3p, hsa-miR-6890-3p, hsa-miR-141-5p, hsa-miR-4422, hsa-miR-135a-5p, hsa-miR-499a-3p, hsa-miR-6515-3p, hsa-miR-3927-5p, hsa-miR-6797-3p, hsa-miR-199b-5p, hsa-miR-6739-3p,
hsa-miR-548z, hsa-miR-6512-3p, hsa-miR-6831-5p, hsa-miR-6883-5p, hsa-miR-4796-3p, hsa-miR-181c-5p, hsa-miR-7977, hsa-miR-4433a-5p, hsa-miR-6846-3p, hsa-miR-3185, hsa-miR-6077, hsa-miR-3691-5p, hsa-miR-4469, hsa-miR-6741-3p, hsa-miR-135b-5p, hsa-miR-4652-3p, hsa-miR-338-3p, hsa-miR-149-3p
